Organism: Homo sapiens
Source: ChEA3 tissue library, liver
Content: genes co-expressed with the factor in samples of this tissue

Co-expressed genes (300):
ZNF556, ZNF716, NANOG, RP11-307A17.2, MORN3, RP11-229P13.2, AC073065.3, MRPS17P1, TERB1, HMGB1P39, DRAXIN, RP11-124D2.7, ZNF793, AC009967.3, ZNF554, ZNF665, RP11-2I17.1, CTD-2521M24.4, RPS6KA5, ZNF713, RBM22P2, NPFFR1, ATP1A4, RPS20P22, CHST6,
OR7D2, SLC35E3, RP11-648O15.1, AC110926.4, CRLF3, P2RX5-TAX1BP3, ZNF492, ZNF101, RNF222, ZNF726, RP11-809N15.3, CYP4F8, C2orf81, ELOCP33, SAG, RPS6P20, ZIM3, RP11-77H9.1, IZUMO2, TRMT10B, ZNF843, ZNF382, KCNA7, NOS1, CMB9-22P13.1,
PSPN, LRRD1, PDZD7, RP11-586D19.1, ZBTB8B, MYT1L, TSLIG3C, HAP1, CTC-543D15.1, INGX, LRRC57, PPP5D1P, RP11-15G8.1, SLC52A1, RP11-382D8.5, LRTOMT, SLC36A2, CFAP97D1, C1orf167, CTB-167G5.6, DISP2, CACNG8, CIBAR1P2, ZIK1P1, MTND4P30,
CTRC, RP5-961K14.2, RP11-570L14.1, SLC24A4, DLEU1, CHST12, RNFT2, RP11-339B9.1, WDR31, UQCRHL, RP11-617J18.1, RP1-34L19.1, IGHVII-30-43, AC016712.1, RP11-270M14.1, ZNF506, MOBP, RP11-24B13.2, ZNF257, IGHVII-20-3, NACA4P, LINC03042, TCF23, DOCK8-AS1, SLC24A2,
AP006285.1, AP006285.2, RP11-169L17.3, DMC1, AC074019.2, BCAS4, ZNF347, KIR3DX1, BNIP3P28, DUSP28, ADGRD2, TSPAN10, RP11-624J6.2, ZBTB8A, AL354828.1, PCDH11X, SLC9A4, TMEM236, WBP2NL, POU5F1B, SYT5, ZC3H12D, MCF2L2, AP5S1, CFAP299,
RP3-499B10.3, AC111200.2, PNLIPRP1, FAM227A, MIEN1, NEK5, LA16C-431H6.6, RP4-701O16.5, NUDT19, NME7, LRRC74B, CCDC122, OPRD1, C9orf85, PCBD2, HINFP, AC010886.2, AL354828.2, PABIR3, IZUMO1, AL049794.1, MGAT4C, SLITRK5, MGC2752, ZNF283,
NOS2P3, RP13-198D9.4, MTCO1P25, KRTAP9-6, TLL2, RP11-390M11.1, OR13I1P, POLR3K, MTRFR, CCDC157, TMEM213, NOTO, ACOT11, ST8SIA5, ZBTB25, PDILT, HSP90AB7P, CFAP251, SIDT1, ZNF829, CFAP107, AL353898.1, MTFMT, IRGM, ZNF383,
AP4S1, AC007040.11, WFDC8, SSBP2, KRT18P59, SLC7A14, ATAD3C, HMGB1P8, ZNF321P, RP5-859M6.1, OLA1P2, RP11-566K19.12, USP8, ASB18, TCEANC2, WDR17, OPHN1, GAPDHP40, AC004813.1, ANKRD30B, GSTO2, CIMIP5, GABRG3, SPIB, ZNF157,
E2F3P2, FTH1P4, METTL2B, HELB, OR4K12P, REXO1L1P, GOLGA6L22, DDX25, CRX, ZDHHC24, SPINK9, CFAP74, LCTL, ORC4, STPG1, TPO, ZNF430, ZNF90, CDHR4, RP11-331G2.6, STAG3L3, CHRNB4, PRR23C, AC017081.1, AC017081.3,
POTEKP, VENTXP4, AC005176.2, BCL2L15, SPACA9, POLR2J3, PCDHGA6, RP11-804M7.1, GUSBP3, PCDHGA8, PLA2G2C, C8orf34, PLEKHA3, ZNHIT3, POLN, OR1AB1P, AC105339.1, ATG10, EYS, TMEM266, HLA-V, MDS2, CCNB3P1, ZNF835, SLC19A4P,
ZNF8, LDHBP1, IHO1, CTC-539A10.7, AC010287.1, ASTN2, RSPH3, CTB-134H23.3, ZSWIM7, SLC36A3, RP11-484L7.1, SUN3, RBFOX3, GAPDHP61, LDHAL6CP, YWHAQP5, RP11-1035H13.3, AC012454.4, HYKK, GOT2P2, CTC-479C5.12, RP1L1, RP11-820K3.3, ZNF774, PLEKHD1,
RASEF, TBC1D8B, MTND2P12, C4orf36, PTGES3L, PRSS40A, RP11-44D5.1, ZNF766, ACBD7, PMCHL1, ZNF431, TMPRSS12, AC019109.1, ODCP, CCDC30, TAF1L, RP11-294O2.1, ZNF500, RP11-10O17.1, LRRC36, RP11-209M4.1, DMBT1L1, MAST1, RP11-402K9.1, RNF168

Transcription factor: ZNF99 (zinc finger protein 99)
